Gene set: PMC10247733-41408 2023 863 MOESM2 ESM.pdf-468-SMAD5-AS1 SMAD5
Species: Homo sapiens
Database: Enrichr library Rummagene transcription factors
Study: PMC10247733
Set type: gene sets mined from supplementary tables of open-access papers
Resource: https://rummagene.com/

Genes (38):
- SMAP2 (small ArfGAP2)
- SMC1B (structural maintenance of chromosomes 1B)
- SMARCAD1 (SNF2 related chromatin remodeling ATPase with DExD box 1)
- SMARCA1 (SNF2 related chromatin remodeling ATPase 1)
- SMC2 (structural maintenance of chromosomes 2)
- SMARCD1 (SWI/SNF related BAF chromatin remodeling complex subunit D1)
- PPP4R3B (protein phosphatase 4 regulatory subunit 3B)
- SMARCC1 (SWI/SNF related BAF chromatin remodeling complex subunit C1)
- SMARCD3 (SWI/SNF related BAF chromatin remodeling complex subunit D3)
- SMC1A (structural maintenance of chromosomes 1A)
- SMAD6 (SMAD family member 6)
- SMARCA4 (SWI/SNF related BAF chromatin remodeling complex subunit ATPase 4)
- MIEF2 (mitochondrial elongation factor 2)
- SMCP (sperm mitochondria associated cysteine rich protein)
- SMCR8 (SMCR8-C9orf72 complex subunit)
- SMC6 (structural maintenance of chromosomes 6)
- SMAD7 (SMAD family member 7)
- SMG7 (SMG7 nonsense mediated mRNA decay factor)
- SMAP1 (small ArfGAP 1)
- SMC3 (structural maintenance of chromosomes 3)
- SMAGP (small cell adhesion glycoprotein)
- PPP4R3C (protein phosphatase 4 regulatory subunit 3C)
- SMARCE1 (SWI/SNF related BAF chromatin remodeling complex subunit E1)
- SMARCAL1 (SNF2 related chromatin remodeling annealing helicase 1)
- SMG5 (SMG5 nonsense mediated mRNA decay factor)
- SMC4 (structural maintenance of chromosomes 4)
- SMARCB1 (SWI/SNF related BAF chromatin remodeling complex subunit B1)
- SMG6 (SMG6 nonsense mediated mRNA decay factor)
- MIEF1 (mitochondrial elongation factor 1)
- SMARCA2 (SWI/SNF related BAF chromatin remodeling complex subunit ATPase 2)
- SMC5 (structural maintenance of chromosomes 5)
- SMARCA5 (SNF2 related chromatin remodeling ATPase 5)
- SMARCC2 (SWI/SNF related BAF chromatin remodeling complex subunit C2)
- SMARCD2 (SWI/SNF related BAF chromatin remodeling complex subunit D2)
- SMG1 (SMG1 nonsense mediated mRNA decay associated PI3K related kinase)
- SMCHD1 (structural maintenance of chromosomes flexible hinge domain containing 1)
- PPP4R3A (protein phosphatase 4 regulatory subunit 3A)
- SMAD9 (SMAD family member 9)
